LINC02016
Homo sapiens, Enrichr library lncHUB lncRNA Co-Expression

Set type: genes whose expression correlates most with the named gene across public RNA-seq samples
Resource: https://amp.pharm.mssm.edu/lnchub/

Genes (100):
- ROS1 (ROS proto-oncogene 1, receptor tyrosine kinase)
- LMO7 (LIM domain 7)
- TBX4 (T-box transcription factor 4)
- PTPN21 (protein tyrosine phosphatase non-receptor type 21)
- NCKAP5 (NCK associated protein 5)
- TEK (TEK receptor tyrosine kinase)
- GPIHBP1 (glycosylphosphatidylinositol anchored high density lipoprotein binding protein 1)
- GRAMD2A (GRAM domain containing 2A)
- CDH5 (cadherin 5)
- SFTPC (surfactant protein C)
- SYT15 (synaptotagmin 15)
- CLIC5 (CLIC family member 5)
- PEBP4 (phosphatidylethanolamine binding protein 4)
- PALM2AKAP2 (PALM2 and AKAP2 fusion)
- SFTPA2 (surfactant protein A2)
- DRAM1 (DNA damage regulated autophagy modulator 1)
- CXCL2 (C-X-C motif chemokine ligand 2)
- LRRC36 (leucine rich repeat containing 36)
- CSRNP1 (cysteine and serine rich nuclear protein 1)
- RS1 (retinoschisin 1)
- ABCA3 (ATP binding cassette subfamily A member 3)
- ROBO4 (roundabout guidance receptor 4)
- SUSD2 (sushi domain containing 2)
- FCN3 (ficolin 3)
- PRX (periaxin)
- CASS4 (Cas scaffold protein family member 4)
- LAMP3 (lysosome associated membrane protein 3)
- GRK5 (G protein-coupled receptor kinase 5)
- TMEM100 (transmembrane protein 100)
- INMT (indolethylamine N-methyltransferase)
- CYP4B1 (cytochrome P450 family 4 subfamily B member 1)
- GGTLC1 (gamma-glutamyltransferase light chain 1)
- CAV2 (caveolin 2)
- LTA4H (leukotriene A4 hydrolase)
- SCN7A (sodium voltage-gated channel alpha subunit 7)
- GJA5 (gap junction protein alpha 5)
- HIGD1B (HIG1 hypoxia inducible domain family member 1B)
- ALOX5AP (arachidonate 5-lipoxygenase activating protein)
- LIMCH1 (LIM and calponin homology domains 1)
- TMEM125 (transmembrane protein 125)
- CACNA2D2 (calcium voltage-gated channel auxiliary subunit alpha2delta 2)
- VIPR1 (vasoactive intestinal peptide receptor 1)
- STX11 (syntaxin 11)
- MARCO (macrophage receptor with collagenous structure)
- VEPH1 (ventricular zone expressed PH domain containing 1)
- MRC1 (mannose receptor C-type 1)
- SFTPA1 (surfactant protein A1)
- SLC6A4 (solute carrier family 6 member 4)
- ANKRD1 (ankyrin repeat domain 1)
- MSR1 (macrophage scavenger receptor 1)
- AGER (advanced glycosylation end-product specific receptor)
- COL6A6 (collagen type VI alpha 6 chain)
- EDN1 (endothelin 1)
- VEGFD (vascular endothelial growth factor D)
- INMT-MINDY4 (INMT-MINDY4 readthrough (NMD candidate))
- WWC2 (WW and C2 domain containing 2)
- GIMAP8 (GTPase, IMAP family member 8)
- DOK2 (docking protein 2)
- NDNF (neuron derived neurotrophic factor)
- OLR1 (oxidized low density lipoprotein receptor 1)
- EMP2 (epithelial membrane protein 2)
- RTKN2 (rhotekin 2)
- IL7R (interleukin 7 receptor)
- PECAM1 (platelet and endothelial cell adhesion molecule 1)
- RAMP2 (receptor activity modifying protein 2)
- C10orf67 (chromosome 10 open reading frame 67)
- NCF2 (neutrophil cytosolic factor 2)
- CAVIN2 (caveolae associated protein 2)
- CCBE1 (collagen and calcium binding EGF domains 1)
- EPAS1 (endothelial PAS domain protein 1)
- FPR2 (formyl peptide receptor 2)
- LDLR (low density lipoprotein receptor)
- CAV1 (caveolin 1)
- CD101 (CD101 molecule)
- SMAD6 (SMAD family member 6)
- NEDD9 (neural precursor cell expressed, developmentally down-regulated 9)
- SH2D3C (SH2 domain containing 3C)
- SCGB1A1 (secretoglobin family 1A member 1)
- PDLIM2 (PDZ and LIM domain 2)
- ANKRD29 (ankyrin repeat domain 29)
- OSCAR (osteoclast associated Ig-like receptor)
- ANOS1 (anosmin 1)
- RHOBTB2 (Rho related BTB domain containing 2)
- NLRC4 (NLR family CARD domain containing 4)
- RGCC (regulator of cell cycle)
- SLC39A8 (solute carrier family 39 member 8)
- FMO2 (flavin containing dimethylaniline monoxygenase 2)
- CALCRL (calcitonin receptor like receptor)
- MCEMP1 (mast cell expressed membrane protein 1)
- SFTPD (surfactant protein D)
- EFCC1 (EF-hand and coiled-coil domain containing 1)
- RETN (resistin)
- SFTPB (surfactant protein B)
- TGFBR2 (transforming growth factor beta receptor 2)
- SNX30 (sorting nexin family member 30)
- TBX5 (T-box transcription factor 5)
- ACVRL1 (activin A receptor like type 1)
- DLC1 (DLC1 Rho GTPase activating protein)
- S1PR1 (sphingosine-1-phosphate receptor 1)
- ICAM1 (intercellular adhesion molecule 1)
